Organism: Aspergillus nidulans FGSC A4
Source: Gene Ontology annotations
Aspect: biological process
Evidence codes: IBA biological aspect of ancestor; IEA electronic annotation

Genes annotated directly (3):
- ANIA_00130 (tRNA(Phe) (4-demethylwyosine(37)-C(7)) aminocarboxypropyltransferase): involved in, IBA; IEA
- ANIA_00502 (flavodoxin and radical SAM domain protein): involved in, IBA; IEA
- ppm2: involved in, IBA

GO term: wybutosine biosynthetic process
The chemical reactions and pathways resulting in the formation of wybutosine, 3H-imidazo[1,2-alpha]purine-7-butanoic acid, 4,9-dihydro- alpha-[(methoxycarbonyl)amino]- 4,6-dimethyl-9-oxo- 3-beta-D-ribofuranosyl methyl ester, a modified nucleoside found in some tRNA molecules.
Identifier: GO:0031591
Synonyms: yW biosynthesis; yW biosynthetic process
Parent terms: is a tRNA modification; is a glycosyl compound biosynthetic process
